# GOMF_POTASSIUM_CHANNEL_ACTIVITY

Organism: Mus musculus
Source: MSigDB 2026.2.Mm, GO molecular function

potassium channel activity

Members (121):
- Kcnj6 (potassium inwardly-rectifying channel, subfamily J, member 6)
- Kcnmb4 (potassium large conductance calcium-activated channel, subfamily M, beta member 4)
- Kcnq2 (potassium voltage-gated channel, subfamily Q, member 2)
- Lrrc26 (leucine rich repeat containing 26)
- Snap25 (synaptosomal-associated protein 25)
- Lrrc55 (leucine rich repeat containing 55)
- Kcnab1 (potassium voltage-gated channel, shaker-related subfamily, beta member 1)
- Kcns1 (K+ voltage-gated channel, subfamily S, 1)
- Hcn4 (hyperpolarization-activated, cyclic nucleotide-gated K+ 4)
- Kcnn3 (potassium intermediate/small conductance calcium-activated channel, subfamily N, member 3)
- Kcnc2 (potassium voltage gated channel, Shaw-related subfamily, member 2)
- Kcng2 (potassium voltage-gated channel, subfamily G, member 2)
- Kcnj14 (potassium inwardly-rectifying channel, subfamily J, member 14)
- Kcns2 (K+ voltage-gated channel, subfamily S, 2)
- Lrrc38 (leucine rich repeat containing 38)
- Kcnn2 (potassium intermediate/small conductance calcium-activated channel, subfamily N, member 2)
- Kcnj8 (potassium inwardly-rectifying channel, subfamily J, member 8)
- Mcoln1 (mucolipin 1)
- Hcn2 (hyperpolarization-activated, cyclic nucleotide-gated K+ 2)
- Grik1 (glutamate receptor, ionotropic, kainate 1)
- Kcnh5 (potassium voltage-gated channel, subfamily H (eag-related), member 5)
- Trpm5 (transient receptor potential cation channel, subfamily M, member 5)
- Grik3 (glutamate receptor, ionotropic, kainate 3)
- Kcnq1 (potassium voltage-gated channel, subfamily Q, member 1)
- Kcna3 (potassium voltage-gated channel, shaker-related subfamily, member 3)
- Kcnj3 (potassium inwardly-rectifying channel, subfamily J, member 3)
- Kcnc1 (potassium voltage gated channel, Shaw-related subfamily, member 1)
- Fxyd4 (FXYD domain-containing ion transport regulator 4)
- Kcnk13 (potassium channel, subfamily K, member 13)
- Kcne1 (potassium voltage-gated channel, Isk-related subfamily, member 1)
- Kcna5 (potassium voltage-gated channel, shaker-related subfamily, member 5)
- Tmem38a (transmembrane protein 38A)
- Kcna7 (potassium voltage-gated channel, shaker-related subfamily, member 7)
- Kcne4 (potassium voltage-gated channel, Isk-related subfamily, gene 4)
- Kcng4 (potassium voltage-gated channel, subfamily G, member 4)
- Tmem175 (transmembrane protein 175)
- Kcnk4 (potassium channel, subfamily K, member 4)
- Kcnv1 (potassium channel, subfamily V, member 1)
- Kcnv2 (potassium channel, subfamily V, member 2)
- Kcna2 (potassium voltage-gated channel, shaker-related subfamily, member 2)
- Kcnt2 (potassium channel, subfamily T, member 2)
- Kcng1 (potassium voltage-gated channel, subfamily G, member 1)
- Kcnab2 (potassium voltage-gated channel, shaker-related subfamily, beta member 2)
- Kcnk3 (potassium channel, subfamily K, member 3)
- Kcnmb2 (potassium large conductance calcium-activated channel, subfamily M, beta member 2)
- Kcna4 (potassium voltage-gated channel, shaker-related subfamily, member 4)
- Kcnh8 (potassium voltage-gated channel, subfamily H (eag-related), member 8)
- Scn2b (sodium channel, voltage-gated, type II, beta)
- Kcnh6 (potassium voltage-gated channel, subfamily H (eag-related), member 6)
- Kcnq3 (potassium voltage-gated channel, subfamily Q, member 3)
- Kcnn4 (potassium intermediate/small conductance calcium-activated channel, subfamily N, member 4)
- Kcnu1 (potassium channel, subfamily U, member 1)
- Kcnj10 (potassium inwardly-rectifying channel, subfamily J, member 10)
- Kcnk5 (potassium channel, subfamily K, member 5)
- Kcnab3 (potassium voltage-gated channel, shaker-related subfamily, beta member 3)
- Kcnb2 (potassium voltage gated channel, Shab-related subfamily, member 2)
- Kcns3 (potassium voltage-gated channel, delayed-rectifier, subfamily S, member 3)
- Tmem43 (transmembrane protein 43)
- Gria2 (glutamate receptor, ionotropic, AMPA2 (alpha 2))
- Kcnma1 (potassium large conductance calcium-activated channel, subfamily M, alpha member 1)
- Hcn1 (hyperpolarization activated cyclic nucleotide gated potassium channel 1)
- Mcoln3 (mucolipin 3)
- Kcnip2 (Kv channel-interacting protein 2)
- Kcna10 (potassium voltage-gated channel, shaker-related subfamily, member 10)
- Kcnj2 (potassium inwardly-rectifying channel, subfamily J, member 2)
- Cnga2 (cyclic nucleotide gated channel alpha 2)
- Kcnk1 (potassium channel, subfamily K, member 1)
- Kcne3 (potassium voltage-gated channel, Isk-related subfamily, gene 3)
- Kcng3 (potassium voltage-gated channel, subfamily G, member 3)
- Kcnj11 (potassium inwardly rectifying channel, subfamily J, member 11)
- Hcn3 (hyperpolarization-activated, cyclic nucleotide-gated K+ 3)
- Kcnb1 (potassium voltage gated channel, Shab-related subfamily, member 1)
- Kcnj16 (potassium inwardly-rectifying channel, subfamily J, member 16)
- Kcnj15 (potassium inwardly-rectifying channel, subfamily J, member 15)
- Kcnh2 (potassium voltage-gated channel, subfamily H (eag-related), member 2)
- Pkd2l1 (polycystic kidney disease 2-like 1)
- Kcnk18 (potassium channel, subfamily K, member 18)
- Kcnh7 (potassium voltage-gated channel, subfamily H (eag-related), member 7)
- Kcne5 (potassium voltage-gated channel subfamily E regulatory subunit 5)
- Kcnq4 (potassium voltage-gated channel, subfamily Q, member 4)
- Kcnk9 (potassium channel, subfamily K, member 9)
- Kcnk6 (potassium inwardly-rectifying channel, subfamily K, member 6)
- Kcnj13 (potassium inwardly-rectifying channel, subfamily J, member 13)
- Aqp1 (aquaporin 1)
- Kcnd3 (potassium voltage-gated channel, Shal-related family, member 3)
- Kcnk2 (potassium channel, subfamily K, member 2)
- Abcc9 (ATP-binding cassette, sub-family C member 9)
- Ccdc51 (coiled-coil domain containing 51)
- Grik2 (glutamate receptor, ionotropic, kainate 2 (beta 2))
- Kcnd2 (potassium voltage-gated channel, Shal-related family, member 2)
- Kcnh1 (potassium voltage-gated channel, subfamily H (eag-related), member 1)
- Kcnf1 (potassium voltage-gated channel, subfamily F, member 1)
- Kcnj9 (potassium inwardly-rectifying channel, subfamily J, member 9)
- Abcc8 (ATP-binding cassette, sub-family C member 8)
- Kcna6 (potassium voltage-gated channel, shaker-related, subfamily, member 6)
- Lrrc52 (leucine rich repeat containing 52)
- Kcnj5 (potassium inwardly-rectifying channel, subfamily J, member 5)
- Kcna1 (potassium voltage-gated channel, shaker-related subfamily, member 1)
- Grik5 (glutamate receptor, ionotropic, kainate 5 (gamma 2))
- Kcnmb3 (potassium large conductance calcium-activated channel, subfamily M, beta member 3)
- Tmem38b (transmembrane protein 38B)
- Pkd2 (polycystin 2, transient receptor potential cation channel)
- Kcnk10 (potassium channel, subfamily K, member 10)
- Kcnq5 (potassium voltage-gated channel, subfamily Q, member 5)
- Kcnj1 (potassium inwardly-rectifying channel, subfamily J, member 1)
- Kcnn1 (potassium intermediate/small conductance calcium-activated channel, subfamily N, member 1)
- Kcnh4 (potassium voltage-gated channel, subfamily H (eag-related), member 4)
- Kcnj4 (potassium inwardly-rectifying channel, subfamily J, member 4)
- Kcnk16 (potassium channel, subfamily K, member 16)
- Kcnt1 (potassium channel, subfamily T, member 1)
- Kcnc3 (potassium voltage gated channel, Shaw-related subfamily, member 3)
- Kcnk12 (potassium channel, subfamily K, member 12)
- P2rx7 (purinergic receptor P2X, ligand-gated ion channel, 7)
- Grik4 (glutamate receptor, ionotropic, kainate 4)
- Kcne2 (potassium voltage-gated channel, Isk-related subfamily, gene 2)
- Kcnh3 (potassium voltage-gated channel, subfamily H (eag-related), member 3)
- Kcnc4 (potassium voltage gated channel, Shaw-related subfamily, member 4)
- Kcnd1 (potassium voltage-gated channel, Shal-related family, member 1)
- Kcnk7 (potassium channel, subfamily K, member 7)
- Kcnj12 (potassium inwardly-rectifying channel, subfamily J, member 12)
- Kcnmb1 (potassium large conductance calcium-activated channel, subfamily M, beta member 1)

Exact source: GO:0005267
